# exocytosis

Organism: Xenopus tropicalis
Source: Gene Ontology annotations
Aspect: biological process
Evidence codes: IBA biological aspect of ancestor; IEA electronic annotation

A process of secretion by a cell that results in the release of intracellular molecules (e.g. hormones, matrix proteins) contained within a membrane-bounded vesicle. Exocytosis can occur either by full fusion, when the vesicle collapses into the plasma membrane, or by a kiss-and-run mechanism that involves the formation of a transient contact, a pore, between a granule (for example of chromaffin cells) and the plasma membrane. The latter process most of the time leads to only partial secretion of the granule content. Exocytosis begins with steps that prepare vesicles for fusion with the membrane (tethering and docking) and ends when molecules are secreted from the cell.

Genes annotated directly: acts upstream of or within, IEA | involved in, IBA (14):
- exoc3l1 (exocyst complex component 3-like 1)
- LOC100491227 (synaptosomal-associated protein 25)
- exoc7 (exocyst complex component 7)
- tnfaip2 (TNF alpha induced protein 2)
- sytl2 (synaptotagmin like 2)
- exoc3 (exocyst complex component 3)
- exoc3l4 (exocyst complex component 3 like 4)
- exoc4 (exocyst complex component 4)
- exoc3l2 (exocyst complex component 3-like 2)
- sytl1 (synaptotagmin like 1)
- exoc2 (exocyst complex component 2)
- snap23 (synaptosome associated protein 23kDa)
- LOC100486361 (synaptotagmin-like protein 2)
- exoc1 (exocyst complex component 1)

Genes annotated directly: acts upstream of or within, IEA (12):
exoc8, lin7a, lin7b, lin7c, LOC100127766, LOC105948196, rims1, rims2, rims3, rims4, sycn, sycn.3

Genes annotated directly: involved in, IBA (43):
- stxbp5 (syntaxin binding protein 5 (tomosyn))
- rab27a (RAB27A, member RAS oncogene family)
- stx1b (syntaxin 1B)
- washc1 (WASH complex subunit 1)
- rab3b (RAB3B, member RAS oncogene family)
- sytl4 (synaptotagmin like 4)
- rab10l (RAB10, member RAS oncogene family like)
- snap29 (synaptosome associated protein 29kDa)
- rab11a (RAB11A, member RAS oncogene family)
- scamp1 (secretory carrier membrane protein 1)
- exoc6b (exocyst complex component 6B)
- stx4 (syntaxin 4)
- rab15 (RAB15, member RAS oncogene family)
- rab23 (RAB23, member RAS oncogene family)
- vamp7 (vesicle associated membrane protein 7)
- rab8a (RAB8A, member RAS oncogene family)
- washc3 (WASH complex subunit 3)
- rab3c (RAB3C, member RAS oncogene family)
- scamp3 (secretory carrier membrane protein 3)
- cadps (Ca2+ dependent secretion activator)
- stxbp5l (syntaxin binding protein 5L)
- stx2 (syntaxin 2)
- sytl5 (synaptotagmin like 5)
- rab40b (RAB40B, member RAS oncogene family)
- cadps2 (Ca++-dependent secretion activator 2)
- rab27b (RAB27B, member RAS oncogene family)
- rab13 (RAB13, member RAS oncogene family)
- snap25 (synaptosome associated protein 25kDa)
- rab10 (RAB10, member RAS oncogene family)
- scamp5.2 (secretory carrier membrane protein 5 gene 2)
- stx1a (syntaxin 1A)
- exoc5 (exocyst complex component 5)
- herpud2 (HERPUD family member 2)
- rab12 (RAB12, member RAS oncogene family)
- rab3d (RAB3D, member RAS oncogene family)
- rab40c (RAB40C, member RAS oncogene family)
- rab8b (RAB8B, member RAS oncogene family)
- rab37 (RAB37, member RAS oncogene family)
- scamp5 (secretory carrier membrane protein 5 gene 1)
- cdk16 (cyclin-dependent kinase 16)
- rab25 (RAB25, member RAS oncogene family)
- exoc6 (exocyst complex component 6)
- znf385b (zinc finger protein 385B)

Further genes annotated to more specific terms (39):
doc2a, stxbp2, stx3, syt1, snapin, sv2a, rab11fip1, cplx2, rab11fip5, unc13b, cplx1, stxbp3, doc2b, syt8, stxbp1, syt7, otof, sdf4, rasef, snca, rph3al, prrt2, tmem79, rph3a, cplx4,
rab11b.2, syt2, LOC100496796, syt11, syt13, rab11fip2, XB5845204, rab11b, unc13c, LOC100497338, syt5, syt4, lman1l, unc13a

Identifier: GO:0006887
Synonyms: vesicle exocytosis
Parent terms: is a vesicle-mediated transport; is a secretion by cell
Child terms with annotated genes: constitutive secretory pathway (2); regulated exocytosis (50); exocytic insertion of neurotransmitter receptor to postsynaptic membrane (1); exocytic process (17)
